Organism: Mus musculus (genes given as human orthologs)
Source: Harmonizome dataset ENCODE Transcription Factor Binding Site Profiles (part 2 of 3)
Set type: transcription factor binding site profile
Association: gene-transcription factor binding site profile associations by binding of transcription factor near transcription start site of gene in cell line
Measurement: transcription factor DNA-binding by ChIP-seq

Genes, continued:
KANSL2, CCDC148, STK32C, MOB3B, POLR2B, MLXIPL, RPA1, VWA8, NUDT8, CYP20A1, SPTY2D1, CABLES1, SNORA41, OSGEP, DDAH2, TUSC2, PSAP, NCAPH2, LPP, TAF5L, ABCF3, DNAI7, PAXX, RNF152, HAGH,
CFL1, LNPEP, DDX31, NUDT18, TAPBPL, GNAQ, CISD2, ATP7B, REEP3, PXYLP1, BIRC3, GDI2, MRPL57, MGME1, ERP29, ZNF277, ACTR2, VIRMA, SMPD2, CAB39L, ZNF689, DNAJC13, AASDH, APEX2, UBE2A,
SNORD96A, ZNF524, RBM18, SAFB, POLR2I, SERHL, RPL13A, WNK1, LCMT2, BRCC3, MYH9, RASSF7, ZNF627, GXYLT1, FBXL8, TMEM216, ABCB8, G3BP1, LRRC40, MICALL1, ARIH2, RPL27, ASPA, INTS8, FBXO3,
FAM193A, PJVK, APP, HOMEZ, SNRPG, ATF2, RPS6KC1, WDR70, ARAP3, TEAD4, SAMD10, TNPO2, ITM2B, CEP120, NAT2, CASTOR1, ZFAND1, BUD23, FAM120A, TBC1D10C, SHD, SLC47A1, NINJ1, PSMG1, TRMT1L,
AEBP2, ZSWIM1, BHLHE40, XPNPEP3, LRRC56, HEXIM1, CNPPD1, PAQR5, TASOR, HSP90B1, QDPR, ARL6IP6, CMPK1, BTBD3, PRR15L, GMIP, NUMB, KHDC4, PWWP2B, RNF215, ZNF646, PDZRN3, EPB41, TAF11, KDSR,
RAD51C, YKT6, FSAF1, TASP1, WWP2, VDAC2, MRTFA, CHID1, RNF7, NR3C2, TSNAX, NQO1, ATN1, ANKLE2, ERCC3, AVPI1, HSD17B7, ARHGAP17, FAIM, NDUFAF3, PRDX2, SLC16A1, NOP16, NCCRP1, SBNO1,
MARCHF6, ASCC3, ACAT2, AGAP3, PAQR8, RILP, SRC, COMMD3, EGLN2, FNDC3B, SPARC, CHP1, HOXA3, INTS12, AK3, CCDC181, STAT1, UBA3, NCOA3, PRCP, ZNF706, AARSD1, OVCA2, KMT5B, GET3,
AUH, TEX10, SNAI1, GNMT, WHR1, UROS, FCGR2B, APH1B, PLPP5, SULT1B1, RIMOC1, RTL5, ZYX, SNX12, ATP5MJ, SH3BGRL3, TMT1A, ATXN7L2, GATB, ANKS1A, LSR, SNX11, APBB3, INSR, DCP2,
MSRB3, METTL17, UBA2, SH3RF1, ERP44, ARPC4, NAT8, CHPF2, SLC61A1, VEZF1, CIAPIN1, USP42, PDIA6, MCTS1, ELF3, JPX, JAG1, SNRPC, PACS2, VCF1, DOCK9, STUB1, INVS, PTPN18, TSSC4,
MOCS2, NCOA1, FBXL21P, KLHL10, EMC8, ORC3, PLD3, NCOA7, SAT1, SGPL1, CLDN4, BCL7A, ANKRD12, GLE1, NEU1, PGPEP1, FBXL3, SOCS2, VAPA, CAP1, ZNF428, NRP2, BLVRA, UGT3A1, GABARAPL2,
RASA2, TMEM65, ACOT1, LRP1, ZNF142, RNF24, ZNF471, SLC25A51, PDCD11, FBXO11, ARID1A, ITGB8, MBTPS2, SDC4, BRD4, ABCA1, PAM16, FEM1A, COPA, COQ2, CMAHP, DEDD2, PHF6, RAB6A, PCCA,
PIK3R3, TMEM119, DERL1, FYTTD1, H2AC8, FAM107B, TPP2, ZNF707, ERG28, FAM135A, TSEN34, FIZ1, UBE2W, MARCHF5, RFLNB, GADD45GIP1, ATP11B, MIR22HG, RPL7L1, ZNF445, SMLR1, NPC2, MAN2B1, YBEY, ANKIB1,
GORASP2, SFT2D1, SLC5A2, ZNF346, DDX49, RHOB, GARS1, BACE1, SLC6A19, TFB1M, BUD13, SPRY2, DDX50, SNORD52, IQCK, ZFAND2A, BCLAF3, VHL, ALDH16A1, TTL, GPS2, SYN3, AGO3, DGLUCY, PCCB,
TMBIM1, MIR574, CBY1, MAGED1, ATP2A2, NOSIP, IP6K1, RPS13, PTTG1IP, DNAJA1, ZNF410, DAXX, NPR1, NECAP1, TXN, CAD, OCLN, IRS1, VPS13A, PLOD2, KLHL2, EP300, LRRC45, GGACT, SNORA31,
SLC25A40, GYS1, KRTCAP3, DNASE1, VPS37B, CAT, ABRAXAS2, STK35, UTP15, FASTKD1, TFG, IRS2, CFDP1, PKN1, RABL3, SNORA17A, DDX42, ZNF691, YEATS2, ZBTB12, CYP4B1, LENG8, MARS1, PKNOX1, LTA4H,
PCYOX1L, ABCC4, PRRC2A, GBF1, LAPTM4B, CIAO2A, GPT2, PEX10, RIPOR1, DHX57, KIF1B, WARS1, RAD9B, KSR1, BSND, MECP2, KLHL22, ASS1, FOXQ1, SKIDA1, MCM4, KLHL9, NREP, COX17, PUM2,
KCTD6, APIP, EED, XPO5, TMED7, PHF14, SNX4, ZCCHC10, POMT1, MOCS3, KISS1R, CRIP2, TAS1R1, MMACHC, TIMM21, MAP3K4, NADSYN1, IDH3B, PHTF2, DBT, MANSC4, HNRNPA0, PCBP1, DIDO1, NEDD8,
HIGD2A, ANAPC13, ATPAF1, DNAJC12, HSPA8, PHB2, RAB43, CYB561, HMGA1, SS18L1, TOB2, ZNF622, HDGF, SLC67A2, TMEM143, SSR3, H2AC6, NRBP2, PAK1IP1, SLC17A1, SGK2, KIF1C, ACMSD, RCC1, ATOX1,
ABHD4, TMEM167A, MLYCD, CDC42EP1, MIR484, PTBP3, TGM1, PIGY, QPRT, NDUFAF5, XRCC3, NCBP2, RRAS, UQCRH, VAMP8, UBXN8, PPP1R27, PLXNB2, CD151, ENG, KANK3, SLC52A2, MYCBP, KMT2A, HECA,
ENDOD1, DENND10, RAP1GDS1, MAP2K4, SMDT1, HSF1, EIF2B4, SLC15A2, HSP90AB1, RAF1, RNF187, DENND4A, YAE1, TRAF5, FANCA, EIF1, MFGE8, IDI1, SLC16A14, DTNBP1, STK11IP, GCH1, EXD1, DEPP1, ATP8B1,
DNAL4, NPTN, PPM1K, PKHD1, PTDSS1, MIR3064, CCDC91, MIR30A, POLR2K, DNAJB9, SNORD4A, NFYA, KANSL3, RPL36AL, LAMB1, VPS41, USP8, SGMS1, SH3BP2, EHD3, RAPGEF3, EXTL2, VCPIP1, NDUFS4, PKLR,
NMT1, POU2F1, TMEM14A, PSMD2, KIF3B, C9orf78, ATG9A, FAH, CDC42EP2, NR2C2, PKP2, TFEB, GRWD1, TADA1, CEP170B, ZNF676, TOR1AIP2, TENT5B, ZBTB16, BDP1, DPYSL2, C3orf38, SAFB2, H2BC15, MPHOSPH9,
SERF2, NUDT4, MAN1B1, PPIP5K2, ENKUR, MCUR1, RAB33B, STX7, RPS9, ZC2HC1A, SRP68, COQ8B, SNX7, PLSCR4, CMTM3, SCFD2, SLF2, ARID5B, BAK1, FADD, MIR425, UBIAD1, RPL11, PRDX6, LINS1,
CIP2A, CEBPB, PSMD4, OGFR, CNOT4, SPRED3, SKA1, UHRF2, CSRP2, BCAS2, NTMT1, GTPBP4, LEKR1, PARD6B, ZBTB9, MYO10, MPST, EIF3G, GMDS, NUDT9, NECAP2, SSNA1, SUV39H1, MEAK7, PTRH2,
EMCN, PSME2, KLHDC7A, SLC25A33, PLEKHO1, EDRF1, CSE1L, HOOK1, MED13, ZNF830, MAEA, ZFP41, DYRK2, CD2AP, CDC50A, MRPL15, TRABD2B, TOM1, BTG1, RPP21, TIMM13, UBE2G1, TRMT112, BUB3, UXT,
EPS15, DNAJC3, BBS4, FABP3, TRAF3IP2, PRMT2, BBIP1, PPP1R8, HDAC5, DMGDH, TOP2B, SNRNP70, MICU3, TERF2IP, PIH1D1, FKBP9, TGDS, SLC2A4, TMEM63B, ANKRD13C, EPM2A, WRAP53, ANAPC16, IL15, ZC3H12C,
MIR671, PIP4P2, SF3B5, TMEM94, MEMO1, TTC23, DRC8, DHX30, EXOSC2, ZFP69, PRPF40A, ASB13, BTD, MTR, ENC1, SMN1, ESD, AOAH, NAMPT, CSRNP1, PBXIP1, KCNJ2, TIMM29, STK38, IFT52,
GALNT15, RPL37A, PHOSPHO1, ASXL2, THOC7, PTAR1, KIF11, NAB2, XIAP, TMEM138, PTCD2, RALGAPA1, ZNF22, HAUS1, WDR55, CISD1, THOC5, UTP25, ENDOG, HSDL2, MANEA, RPL10A, DAB2, UNC5C, TFCP2,
PFKM, TIMM8B, ARHGAP31, NR1D2, PPP1CB, MBNL2, LEPROT, POLR3G, CTDSPL, SLC35B2, TRMT61B, CHN2, CHMP5, TAMALIN, FBXL6, FOLR2, RAP2B, ARF6, RNF214, ZNF106, PDAP1, ACTN1, H3C6, EHMT2, KAT6B,
ZNF326, TOMM22, GOLGA4, NRDC, SLC25A12, UIMC1, H4C8, ERCC6, OTUD7B, IKZF5, ECI1, TNFSF10, TTC33, CAMTA2, NUP58, ZNF436, PLEKHA4, SRD5A3, USP7, LIPA, ING1, SZT2, PTS, SMARCAL1, ATP6V1G2,
MSH2, RNF43, HABP2, DLD, SLC60A2, CLCN6, GGA3, DCAF7, CSNK1G3, HLTF, EMX1, DDC, B3GAT3, EPCAM, HEATR3, SNX33, TUT7, KLF10, ZSCAN21, TMEM67, ATF3, CPD, MRPL55, RPUSD2, GET4,
TMCO1, PPFIA1, SNRNP40, HYI, ZNF48, SYNGR4, KCNJ8, AP2A2, EIF1AX, NHERF1, IKBKG, CDH16, ZNF260, SNHG12, USP38, RFESD, RELL1, APOB, OTUB1, ZDHHC7, HDHD2, PHETA1, LDB2, BCAT2, YJU2B,
POLD3, ASCC2, CEP76, FLOT1, SURF4, MCCC1, RPL10, UQCRQ, CCDC134, C6orf47, ACOX3, KLHL42, MEIS1, SUV39H2, OCIAD1, PCMTD1, NBN, ZSWIM3, DRAM2, LAGE3, ACSS1, STRN, CMIP, AJUBA, KCNE4,
FHIP1B, ELOB, PGRMC1, TTLL4, TMEM164, TRIM25, RPS27A, CLYBL, CEP295, YIPF6, VASN, FUT8, RPLP0, PEX3, NPB, LDB1, PHLDA2, ATG7, ARF3, MIDN, DRC3, NUBP1, VPS28, ESS2, NDUFAF1,
SARAF, BRAT1, DNAI1, HNRNPUL1, TMBIM4, ARIH1, MOB2, DNMT3A, FDX2, CCNYL1, C1orf52, TMEM69, CEP63, ALS2CL, CDC23, ISY1, C5orf63, ACTR5, MAD1L1, NDUFAB1, ELAC2, POC1B, NME2, KLHDC10, SULT1C2,
NUP107, TCTA, CTNNB1, SDE2, HPDL, CAPRIN1, ZSWIM4, HACL2, IFFO1, STX8, PARP14, TMEM140, TRAPPC11, DCAKD, NDUFA8, TBCC, FBXO44, ZNF91, NDST2, PLIN3, IDH3A, ENTPD7, COL1A1, TMEM243, STK25,
LRIG1, TSN, FOXN2, CTNND1, PCSK5, ZNF764, MPC1, H4C3, KLHDC2, DTD2, DPP4, RBM4B, DCTN3, PRKACA, SLC16A10, MNMIP1, TMEM179B, SPG11, ABCF1, TMED10, VEGFA, NSRP1, U2SURP, RPL14, ELMOD2,
ABCD3, MRI1, MAP1LC3B, UNC5B, R3HDM4, AKIP1, EIF4G3, ZNF644, ADCY9, STK10, MAPKAPK3, PLEKHF2, SLC19A2, ZNF800, RFC2, SUMF2, B2M, DCLRE1A, S1PR1, ACOT12, TMEM174, H4C14, TXNDC12, NUP214, TMC4,
PHF21A, GADD45B, TXNDC16, TM2D2, STYXL1, SNAPC3, FOXRED1, MEAF6, SLC25A34, GOT2, CTSH, RIPK2, PINK1, ACD, PDGFRB, COQ10A, PLVAP, TAF15, MINPP1, LRRC46, RNF4, TTC4, COX4I1, LURAP1L, MRPS34,
WDR19, SETD3, SERPINH1, AKR1B1, MRPS25, C11orf91, TNS2, ESAM, SOCS3, DEPDC5, SELENOF, HMOX2, NFYB, CNPY4, COPB2, SLC41A1, SYNRG, OGFOD1, EVC2, BCL6B, ATOSA, ATP1B3, SETD1B, PARN, RAB1A,
TMEM245, NAPRT, CBR1, ATP6V1G1, TXNDC17, ATP6V0A2, BLTP2, CENPQ, CFLAR, IFTAP, FERMT1, POLDIP3, MED28, PSMB3, PSMB6, ATG2A, EIF4G1, PEX12, LUC7L3, NDUFB5, GALK1, PAXIP1, CLN8, DIABLO, SREK1IP1,
UBC, MED22, CBR4, STN1, ORAI3, BFAR, S100A13, TTBK2, ABTB3, CNNM1, ZCCHC17, INTS14, MRPL13, H2AC25, CFAP119, CAMKMT, IFITM2, DYRK1A, POP7, DACT2, NR2F2, PLEKHB2, USE1, FBP1, SSRP1,
CGGBP1, PARD3, FBXO21, PYGB, CLHC1, ELF1, PIGP, LYAR, ADAM10, SNORD2, KMO, SNTB2, PDCD10, CGRRF1, TUBA1C, TTLL12, SP3, BAIAP2, PCIF1, PMP22, STOML1, EMC6, BYSL, DIS3L, DNAJC7,
CRELD1, HOOK3, DESI1, TENT4B, DIPK2A, FASTK, CYP2E1, COL4A4, MARK4, MPRIP, ZNF208, FMO5, EPHX1, MTA2, DYNLT4, MRE11, ZNF496, RRP7A, FBL, NUDT16L1, ZNF263, SMG6, TMED9, ENDOV, RNF139,
FAM187B, VAMP3, MORC3, SHLD2, TVP23B, KPNA2, TUBB, PPP4R3B, KDELR1, FADS3, GHITM, ZCCHC2, C1D, FXR2, AP2B1, SDF4, KCNK7, FKBP3, WEE1, RHOQ, SMARCB1, PPIE, ATP11C, YAP1, TNRC6A,
AP1M1, DDX10, CPM, SBNO2, NAPEPLD, PRKAR1A, RFWD3, CAMK2N1, FOXK2, TACSTD2, LATS2, MED20, EEF2, CNIH4, TAF8, SMARCA4, TBC1D2, ZNF383, IDH1, LAMTOR1, MRPL32, HOXB4, FBXO47, BBS10, TRAPPC1,
DCTN2, INTS6, PAPOLG, MAGOH, SAP30, MDFIC, AP5S1, GGCT, REXO1, RALBP1, NT5DC1, IGF2R, TSEN54, EXOSC9, ZC3HC1, GTF2I, OARD1, ACSL3, ABCC10, C11orf96, TSPAN14, MESD, KCNJ16, GLB1L, RPL34,
UTP3, C1orf159, GINM1, PSMC5, ADH5, BCLAF1, EFTUD2, SNRNP27, FAM120C, PPIB, HLF, PHKG2, RXRA, DNAJC4, KXD1, CDPF1, TMED1, CRIPT, POFUT4, ARHGEF15, UBN1, APBB2, NEDD4L, GPATCH1, CAPZA2,
TSPAN31, AKIRIN2, CRCP, COQ5, GJB1, ATP6V1E1, ID4, GALNT11, PPME1, MIR92B, UTY, ISG15, CLUH, RDH5, ANLN, ZMAT5, H2AC12, ZMIZ2, MCTS2, TIMM9, PIP4P1, MACROD1, ZBTB43, DNAJB1, TIGD5,
RGS2, OSBPL7, SLX9, PQBP1, OMA1, DNAJB4, SOS2, FAM204A, H3-3A, DNAJC22, UBL3, EIF4G2, UQCR11, SIM1, WRN, DPH6, ZNF574, THCYTX, RAB34, MYO1E, TRIM28, STRIP1, RIBC1, PHYHD1, DOCK6,
BNIP3L, RAD23A, MRPS27, TCF7L2, YWHAQ, RAD51B, GJA1, LPL, CHST2, H2BC8, RBM7, TLCD4, DLEC1, FARSA, RBM3, PMPCA, RCBTB1, SAMD1, IL18BP, TGFBR1, FBXW7, TAF4, NIPA2, SEMA4B, UBXN2B,
VPS33B, SH2B3, TAP1, COX7C, YPEL5, PPP1R12B, RANBP3, DRAP1, CERS2, NUCLEOLIN, EXOC6, APTX, RBM38, SNORD1C, HINT3, ATP5F1C, RNF168, PPP4C, PSMC2, HERC6, ARHGAP1, DUS3L, APOBR, RRAD, BMS1,
SEC22B, HSPA12A, GNB2, CIART, MYL12B, FRS2, MRPL22, GGT5, ENTPD8, ZHX3, INTS13, TMEM126A, MRPL50, ASXL1, OSBPL11, ERBB2, BSG, KPTN, CADM1, SLC12A6, HELLS, CWC27, PPP1R1A, MIR194-2, SLC23A1,
CCT8, AAR2, TP53BP2, C2CD2L, TAF1B, CUL4A, ANKFY1, TRAPPC6A, IRGM, ZBTB24, COQ8A, SRSF3, AARS2, NR2F6, PHACTR4, VPS37A, BRMS1, CPLANE1, ROM1, TAX1BP1, PMVK, SNF8, HLA-E, ARL10, ACVR1B,
STK24, ZNF207, LMCD1, AXIN1, UPF3B, SYPL1, TMEM253, HSF2BP, DPP9, SEC31B, SNORA3A, MAP4K5, NDUFC1, CD160, SEC23B, KDF1, SPRY4, CTBS, CYB561A3, LSS, RPS29, THOC2, RNF135, ITGA1, NDUFS5,
MIR106B, FAM114A1, DR1, NOL7, HGSNAT, SNHG8, PAX2, H3C8, SPG7, STX6, CEBPZ, FAM50A, TMEM9B, THAP1, ATRN, JMJD7, WDR89, PRKCD, QSOX1, CCDC166, RBM12B, RBM14, ZNHIT2, RNF13, NEU3,
TK1, MGST3, HSPA14, ATP5F1D, CCDC117, TFDP2, NUP98, TBC1D15, TBC1D20, TPCN1, SANBR, H3C3, HINFP, PISD, NDUFV2, MPND, AASDHPPT, HNF1B, MAL, RPS26, FGA, NMNAT3, MSH6, PDCD6IP, SRXN1,
SET, ABHD17B, PPP1CC, COMMD5, DBI, PEX11A, MRPS17, KCTD12, PPP1R12C, TRAP1, NUFIP2, DZIP3, LGALS4, ZFYVE21, FCF1, MYCBP2, PPM1D, TJP1, ILDR1, PTPN23, SDHAF1, ENTR1, MFSD2B, MAPK14, SMCHD1,
EMC1, A1CF, ARHGDIB, SPICE1, MAP2K2, PLA1A, METTL8, OGDH, DUSP12, PPM1A, BAZ1B, ATP6AP1, GIT2, POLR3D, NXF1, ATG4C, CDC40, PPM1F, HOXD3, MTMR2, ERAL1, CLP1, SLC22A17, FANCE, PPP1R21,
SQLE, TDRKH, SENP2, SEC24A, SLC16A7, IFRD1, ARID1B, CTSL, SNORA44, MORN2, CLASP1, ESRRA, SPTAN1, PRMT9, EIF3J, PI4KB, RWDD1, PARVA, CORO7, ARHGAP21, HOXA5, WDR76, PHIP, HERC1, PYCR2,
EIF4A3, UCK2, NIPSNAP1, SYNJ1, RETREG2, PRMT7, SCAMP2, HARS2, SYNE2, UQCRC1, AMACR, KYAT3, IGFBP5, WASHC4, PRIMPOL, TMEM147, VPS4B, NVL, RWDD2A, SOX13, PMEPA1, PREB, PRDX1, HNRNPA3, PDIK1L,
WDR93, ELOA, EIF4E2, CDR2L, PTGR2, CNPY3, ZDHHC20, MAP3K6, NELFB, HS2ST1, PLEC, USP5, TMEM72, GPR137, EPHA4, RBM47, COG4, FAM167B, SETD7, ZNF672, GPR19, PAICS, SIRT1, LANCL1, TPT1,
CCNT1, BNIP2, GDI1, MCOLN1, ODF2L, IDH3G, CLPTM1L, PHF20L1, SLTM, NDUFB7, PEPD, SMPDL3A, TOE1, AHI1, MRPL43, NDUFV1, RAD1, CCNT2, PANK4, GSN, RABIF, FKBP2, ZHX1, FLVCR2, LUZP1,
LACTB, PHC3, RPS15A, PRELID2, MATR3, ANKS6, DPM2, NT5C, UBE2K, GSTM5, TM9SF2, SLC4A7, H3C2, COL20A1, BAG3, EIF3I, LMAN1, ACOT2, CBS, IFT38, DBF4, LIN7C, CYRIA, OSGEPL1, LZTS3,
PMAIP1, TP53, MRPL1, NSMCE1, CHD2, DNASE1L2, CSNK1D, RBMX, RFK, YARS1, BRPF3, COXFA4L2, PRKDC, KPNA4, PSIP1, ARB2A, DQX1, MOB4, IKZF2, DCP1A, PAIP1, RARA, KDM2A, TERF1, ANGPTL6,
RARS2, LMBR1L, ASPH, IL17RD, ARHGEF16, COPZ1, DHFR, HAUS2, ATP5MF, LSM14A, PLEKHA3, PCBP2, BCKDHA, RPS6, MIGA2, MIRLET7I, THAP4, IMPA2, FUBP3, ALKBH3, AP4E1, SMAD7, EIF2D, G0S2, TIMM10B,
KIZ, RPS6KB1, CSNK1A1, ZMYND12, KIAA1143, PITHD1, MMGT1, DNAJB6, DZIP1L, FAS, NIT1, AP5Z1, NAPB, ZNF790, ANKHD1, CDCA3, UBL7, HSPA1B, ISG20L2, CCL25, CDK2AP2, PKN2, HOXD9, CENPN, WASHC5,
ADAMTS6, MYBBP1A, CLK4, NEURL4, RBBP4, ZBTB25, SLAIN1, SKIL, TSLIG2, HNRNPR, ADPRM, TRIP12, C9orf72, NOMO1, AASS, MLLT6, DYNLT3, PHF5A, STAM, SNAP47, PEX6, HSPD1, THNSL1, ATF1, ANKRD40,
ZNF93, ENGASE, NCOA4, ZFX, SIX4, TRIM65, SLC31A1, ADISSP, GRTP1, EIF2AK2, R3HCC1, PSMB2, PRPSAP1, SH3BP4, NKRF, PNKD, FAM76A, RDH10, R3HCC1L, RPS11, INTS7, USP19, FMC1, MSRB2, NARF,
CLIC4, VAC14, VEZT, RIOX2, MRPL53, CTSD, SHMT1, FBXO34, MMS22L, PIAS4, MBOAT7, CATSPER2, MOGS, GNG5, MLH3, RARS1, TMEM35B, IGSF5, TMEM170A, GTF2A1, RAD21, GUK1, DDB1, PAK2, DUSP16,
EPS8L1, IER3, NDUFAF4, INO80C, POLDIP2, CFL2, PDSS2, TARBP2, CDC73, WARS2, H2BC11, GRN, DICER1, B3GNT2, PET117, MYO6, TYK2, HAGHL, RPS15, PLEKHO2, GNG11, TWNK, MRPL28, ARHGEF9, TMX2,
PVR, UBL5, HERC4, CIDEB, TAF12, OTUD4, C6orf89, CRLF3, ARRDC2, NRARP, ERN1, PPTC7, MAK16, IRAK2, SLCO2A1, DHX29, AMMECR1L, SLC5A8, SOS1, STX5, SRSF4, VPS35L, ALDH1L1, USP53, SAMHD1,
JAK1, CYSTM1, H4C4, FOXC1, LZIC, WDR82, SPTLC1, RBM15, CYFIP2, LRRC58, RFT1, MED12, MNAT1, TCHHL1, MTFP1, SH2D4A, EHD1, FKTN, HSD11B1, TMEM230, GOLGA7, UBE2V2, TMEM204, KPNA1, TMEM222,
SNAPC1, LY96, BANF1, LMO7, CPSF4, CARM1, WIPF1, TOP1, OSBPL8, ADGRL4, TMEM106B, AGPAT2, SNAPIN, PICK1, MRPS12, ZNF213, ZNF717, HOXD8, YWHAB, TRAF7, GABPA, RPRD2, CPED1, NIPAL3, CUTC,
ATXN7L1, SNORD61, BTBD1, NTAN1, ANAPC2, CCDC160, ACKR5, UVRAG, ZNF280C, ISM1, EEF1G, NBEAL2, ZBTB11, PYCR3, ZFYVE26, DCUN1D3, PPM1H, PRR14, DNASE1L1, ZC3H7A, CBX1, SNX15, CPNE1, RAB24, TTC27,
EEF1AKMT2, CMAS, XPOT, FAN1, GPATCH8, NUP153, HIF1A, STAMBP, PTTG1, OPTN, METTL6, SPEF1, MIS12, NDFIP1, FAM131A, APEH, UFL1, LOC100129924, FGFR1, IFT172, CNTD1, SWT1, SMIM5, FDX1, GEM,
NHEJ1, TMEM184C, MFSD11, NAA80, AGPAT5, METTL9, P2RX4, SELENOK, NBR1, WDR25, KLHDC1, CTF1, BICC1, SERBP1, PANK1, PDF, COX20, WDR44, RNPS1, ILK, PCNP, TULP3, NSFL1C, HOXA1, FGFR3,
KLHL12, TRRAP, ARVCF, ATXN7, LOC102288414, GOLGA5, MIR192, TPRA1, RASGEF1B, MYLIP, RPS23, CDK5RAP1, HSPA5, ZNF397, ALAS1, LNX2, COQ4, NSUN4, DNPEP, CCM2L, NOCT, DIP2A, SLC3A1, YIPF2, FGD6,
TEX2, LYPLAL1, RLIG1, ODR4, MAPT, STEAP2, FKBP5, MGAT2, FBXO33, MAU2, NDUFS3, ARL5B, MEX3B, CDK8, PEDS1, SF1, SAV1, ANAPC15, PAWR, RANBP9, RPS16, SETD2, DGAT1, GSK3B, DNAJC16,
PIP4K2C, RNF169, PACS1, FTSJ3, NPHP3, PGAP4, CPEB3, MALT1, CEP78, S100A11, DACH1, SNORD72, ZNF407, BRMS1L, SEH1L, SOCS7, RBM27, GFOD2, DNAAF2, VPS11, BLTP3B, FAM222A, DHX8, C1orf50, IRX3,
COXFA4, PGBD1, PKD1, S100PBP, ARCN1, MDH1, PCLO, SCAF4, SKI, DCAF1, PCYT2, USP15, IL1RAP, C1QTNF12, ZNF18, SGTB, THEM4, CRTC2, FANCL, KHSRP, UPF3A, LRMDA, SHKBP1, DEFB1, TTC17,
THRB, POP1, TBX2, SNW1, RHOBTB2, SUCO, PLAAT3, MACF1, POMP, CTDSPL2, CD302, MOB1B, RTKN, RPL7, KIAA2013, PPP3R1, PGAP6, NIPSNAP2, WHAMM, IER3IP1, SMAP1, CPEB4, CMTR2, ZNF276, EDF1,
GAPVD1, UBE2I, IFI35, CLIP1, CCNO, POLR2L, H2AZ2, ACTR6, PLCXD2, RAB23, U2AF2, LGR4, DXO, F11R, NRP1, MYC, CES1, LDHA, LYPLA1, SPECC1, PPWD1, ACOT13, NSA2, UTP20, YEATS4,
MAPK8, PTMS, CTTNBP2NL, COMMD2, NISCH, ELOVL5, NUDT7, U2AF1, PLEKHM1, RPAIN, SLC5A12, SKIC8, TFIP11, CAMLG, GALE, MGA, CS, SMIM13, IAH1, BRCA1, HS6ST1, MDM2, MYCN, HAUS6, B3GALT6,
ZFP64, BIN3, CD81, DGCR2, PSMG2, ENPP2, DDRGK1, SNORD42B, CGREF1, PDIA4, FNBP1L, CR1L, RIOK3, C1orf21, DYM, KBTBD4, CTNNAL1, GFOD1, LIAS, ZBTB49, DYNC1H1, COX6B1, MRPL17, SPIN1, MIIP,
VAMP2, PPP3CB, MTSS1, TRIB1, SLC35A4, SLC25A35, ZFP2, FHOD1, ATP5MC1, UBA1, KIAA0586, FUCA2, PTGER1, TNRC18, SLC35D2, GRAMD1B, BTBD19, SON, ALDH3A2, BLOC1S4, SLC12A3, DCUN1D1, LGMN, ATP6V0A1, WDR53,
PTK2, FAM227A, AK4, EXO5, ACOT4, PHOSPHO2, PBX2, TPM1, MCL1, UNKL, MIR191, VMA21, MTRES1, RCCD1, CDK9, REV3L, SPHK2, ABRAXAS1, HIF1AN, ALG11, NFATC3, PHLDB2, MRPL12, MPP7, LARP1B,
SLC20A2, ARL5A, EXOC4, ARL6IP4, TIMM17A, INTS5, ABHD1, TRIM32, SACM1L, SUPT6H, MON2, SLC25A3, RND1, PDILT, PPHLN1, PCED1A, RERE, PRODH, TRUB2, TAX1BP3, SLC6A8, FAM174C, CDK7, SLC29A3, GRHPR,
CYTH3, CBLC, SLC9A5, STARD10, MRPS7, CXCL12, FNIP2, CAST, AHCYL1, PIGM, EMX2OS, PA2G4, DRC9, AFAP1, ADRB2, SCLT1, SNORA21, TPD52, MPZ, TXNDC9, SLC25A4, SERINC5, POC1A, UBE4A, TGS1,
AP3B1, SNORA26, SMNDC1, BCL2L11, USP40, SIMC1, GAB1, MRPL49, PSMG4, SPATC1L, ARFRP1, PRR15, RASA1, PRDX5, MGAT5, FAM151A, CACUL1, GRAMD1A, HSPA9, KIF4A, SAC3D1, TMEM11, ZNF688, SLC25A44, CILK1,
ZNF143, TSSK6, CHAF1A, BRK1, KCNK5, VCP, COPS6, SLC25A30, SHMT2, RAB18, KANK1, AATF, CLRN3, SGSM2, JDP2, CNBP, ZRSR2P1, SLC35A5, CD300LG, ZFAT, C1orf115, TINAGL1, BTAF1, STT3B, RNF130,
CEP20, BORCS7, RNASEH1, NACA, CARD19, LAMA4, WTIP, SRR, GLCCI1, C15orf61, POLA1, NDUFS2, RUVBL2, A4GALT, TMPRSS4, GABARAP, TOM1L2, ABRACL, MAPK8IP3, C1GALT1, RIPPLY3, CDK11B, HELB, CDK5RAP3, POLR2H,
UFC1, PGGHG, ERICH4, MKRN1, EPHX2, DDX5, OXA1L, PMS1, RXYLT1, TMEM168, GATAD2A, SEPTIN2, SLC5A6, UHMK1, TBKBP1, TSPAN12, RNF115, CNOT9, SERTAD2, YRDC, SPIN4, GLUL, MLST8, MLEC, UBR1,
NOX4, PHF23, DGUOK, ABCE1, IRF8, RPL29, CEP350, HADHA, MEX3C, ACY1, WDR4, CD2BP2, APPBP2, CNPY2, UBE2M, PPOX, DUSP19, NUDT22, FABP5, ACTR8, MFAP3, CBFA2T2, ZNF608, MIPOL1, POLR2G,
SENP5, FAM199X, PTBP2, SEPHS2, TWF2, SYNPO2L, COMT, KIAA0513, RBKS, GAL3ST1, PFDN5, ASPDH, ARFGAP1, PDLIM7, LLPH, MFSD1, DLL1, LIPT2, ACO1, TMEM51, YBX1, GSTO1, PAGR1, GNA14, PSMD14,
ACP1, PEX11B, LOC646862, TGFB1I1, PFDN1, PCMT1, RHPN2, NUDT12, FBXL12, SLC7A8, NABP1, CCDC43, UBTF, SRI, PPP2R5C, KAT7, KAT2B, EIF3B, F8A1, ENPP1, ANPEP, CCDC107, RBM39, ATG2B, C21orf91,
NONO, EBAG9, EIF3M, SLC26A6, CCP110, LMF2, ZNF878, H2AC15, OSBPL6, INAFM1, LEMD3, SIN3B, KCTD2, CGNL1, TMEM125, SHOC2, NR2C2AP, EXOSC3, BRCA2, SENP3, MRPS6, NAA15, SLC13A2, DLG5, JMY,
MRPL2, TMEM190, SNAI2, TBCB, CAPN7, CASTOR2, GPR107, CDC42SE1, MRPL42, SEM1, ITPR1, DUSP28, TSHZ1, MICOS10, FAM168B, MTRF1, ATXN7L3, NDUFB9, RUSC2, NCOA5, CMTM8, VIPAS39, PSMA6, ARK2N, ZSCAN10,
SNTA1, CACHD1, SUPT5H, IER2, RUMY1, DOLPP1, H2AC21, GPBP1L1, C12orf57, CCDC85A, SUGCT, SNX18, PLEKHJ1, ADAMTS1, PLEKHF1, TRMT10C, LPAR6, C5orf24, WSB1, CCDC97, SLC22A2, ATP5MC3, FBXL20, TIMELESS, SRSF11,
DCAF11, ARRDC1, TTC14, DHRS3, SRA1, TSEN15, ENPP6, PEF1, LRSAM1, WDR20, BIRC5, RIOK2, WDR33, C18ORF21, SLC25A48, MAN1A1, MTX2, CBFB, RBFOX2, SLCO3A1, DTX2, CNOT2, HPS3, PURG, MORN5,
SLC39A6, ZC3H12A, RNF5, NDUFA11, RPL36, KDM6A, TMPO, NDUFA12, EGR1, NDE1, ARHGAP29, GPRC5C, GALNT18, SLC3A2, SMARCD3, RPF2, KLHL11, SSB, SBF2, IWS1, FBXL19, CYBA, FBXL18, PARP4, SNX21,
SS18L2, PPAT, MUS81, ODAD4, ZFC3H1, ANAPC7, LIX1L, PRKAR2A, RMDN1, PBX1, HSPB1, COG5, NF2, GSTCD, ARID4A, KRIT1, BAX, MTRR, ATP6V0D1, DTNB, RPS7, PROC, PKMYT1, PNKP, ABTB2,
SNAPC5, SAMM50, HOMER1, GNA13, GOLGA2, NGDN, CIB1, TMEM123, NATD1, CCNY, SNORD55, COG8, GJB2, TOP3A, ARL8A, DLST, SUMO3, PTPN1, FAHD2A, BBX, NKTR, PLET1, INTS3, PELI1, GPR146,
ZDHHC3, SH3BP5, DNAJC8, RNF122, JPT2, APRT, ATP6V0C, MARVELD3, POM121, CNTLN, LMF1, USPL1, PGD, GALC, RILPL2, SSH3, CD24, TSPAN15, GGPS1, RDX, WDR11, SPTLC2, AHCTF1, PCNX3, AQP3,
ASB1, UBE2N, GSTZ1, SSR4, CAGE1, BRD10, DUSP23, CERT1, GRSF1, TTC12, AMOTL2, TNKS2, SCAF11, WDR12, H3C10, PTPRU, KCTD18, CLNS1A, SLC4A2, CERK, CD40, TBC1D25, PEX19, MED29, PLXNB1

Gene set: POLR2A_kidney_mm9_1
